Phenotype: Euphoria
Species: Homo sapiens
Database: Human Phenotype Ontology gene annotations
Description: Elevation of emotional tone or mood that significantly deviates from normative affective functioning. This state is characterized by an overwhelming and all-encompassing sense of joyous well-being; it is associated with unfounded grandiosity, or grossly inflated self-esteem, rapid speech, impulsivity, and an impaired capacity for self-regulation, irrespective of context.
Identifier: HP:0031844
Synonyms: Euphoric mood; Extreme elation; Inappropriate elation
Parent terms: is a Abnormal emotional state

Genes with this phenotype in their diseases (2):
- TREM2 (triggering receptor expressed on myeloid cells 2): polycystic lipomembranous osteodysplasia with sclerosing leukoencephalopathy 1 (OMIM:221770)
- TYROBP (transmembrane immune signaling adaptor TYROBP): polycystic lipomembranous osteodysplasia with sclerosing leukoencephalopathy 1 (OMIM:221770)
